# protein domain specific binding

Organism: Aspergillus nidulans FGSC A4
Source: Gene Ontology annotations
Aspect: molecular function
Evidence codes: IEA electronic annotation

Binding to a specific domain of a protein.

Genes annotated directly (3):
- pam16: enables, IEA
- rpt4 (proteasome regulatory particle base subunit RPT4): enables, IEA
- ANIA_06988 (proteasome regulatory particle base subunit RPT6): enables, IEA

Further genes annotated to more specific terms (1):
- ANIA_00906 (karyopherin beta)

Identifier: GO:0019904
Synonyms: protein domain-specific binding
Parent terms: is a protein binding
Child terms with annotated genes: disordered domain specific binding (1)
